Ovarian_Dressman07_100genes
Homo sapiens, GeneSigDB

Table 2. Highest Weighted Genes in the Platinum Prediction Response Models Using 83-Sample Training Set and Validated in 36-Sample Validation Set

Tissue: Ovarian
Study organism: Human
Platform: affy_U133A
Source paper: PMID 17290060, Table21

Genes (86):
- HSD17B12 (hydroxysteroid 17-beta dehydrogenase 12)
- NFYB (nuclear transcription factor Y subunit beta)
- COASY (Coenzyme A synthase)
- GCSH (glycine cleavage system protein H)
- PPP3CB (protein phosphatase 3 catalytic subunit beta)
- PERP (p53 apoptosis effector related to PMP22)
- ZNF443 (zinc finger protein 443)
- C8orf33 (chromosome 8 open reading frame 33)
- ASH2L (ASH2 like, histone lysine methyltransferase complex subunit)
- PTK7 (protein tyrosine kinase 7 (inactive))
- IQGAP1 (IQ motif containing GTPase activating protein 1)
- RPS20 (ribosomal protein S20)
- HSP90B1 (heat shock protein 90 beta family member 1)
- TROAP (trophinin associated protein)
- SUSD6 (sushi domain containing 6)
- H3-3B (H3.3 histone B)
- LIPA (lipase A, lysosomal acid type)
- TIMP2 (TIMP metallopeptidase inhibitor 2)
- CCDC47 (coiled-coil domain containing 47)
- GNAS (GNAS complex locus)
- NCOA2 (nuclear receptor coactivator 2)
- HMG20B (high mobility group 20B)
- SETDB1 (SET domain bifurcated histone lysine methyltransferase 1)
- ANKRD10 (ankyrin repeat domain 10)
- ZC2HC1A (zinc finger C2HC-type containing 1A)
- ZNF592 (zinc finger protein 592)
- AC109322.3
- RTN3 (reticulon 3)
- SNRPA (small nuclear ribonucleoprotein polypeptide A)
- RNMT (RNA guanine-7 methyltransferase)
- ZNF264 (zinc finger protein 264)
- RAB31 (RAB31, member RAS oncogene family)
- RCN1 (reticulocalbin 1)
- NEU1 (neuraminidase 1)
- RBX1 (ring-box 1)
- ERGIC3 (ERGIC and golgi 3)
- CDC5L (cell division cycle 5 like)
- GNPAT (glyceronephosphate O-acyltransferase)
- LAPTM4B (lysosomal protein transmembrane 4 beta)
- GGPS1 (geranylgeranyl diphosphate synthase 1)
- ZNF706 (zinc finger protein 706)
- MST1 (macrophage stimulating 1)
- DNAJC9 (DnaJ heat shock protein family (Hsp40) member C9)
- PHIP (PHIP subunit of CUL4-Ring ligase complex)
- KLK12 (kallikrein related peptidase 12)
- CACYBP (calcyclin binding protein)
- PGK1 (phosphoglycerate kinase 1)
- HNRNPU (heterogeneous nuclear ribonucleoprotein U)
- PIP5K1C (phosphatidylinositol-4-phosphate 5-kinase type 1 gamma)
- CCN1 (cellular communication network factor 1)
- PRKCZ (protein kinase C zeta)
- CNNM3 (cyclin and CBS domain divalent metal cation transport mediator 3)
- TSPAN6 (tetraspanin 6)
- CCNB2 (cyclin B2)
- MARCHF5 (membrane associated ring-CH-type finger 5)
- IPO13 (importin 13)
- N4BP1 (NEDD4 binding protein 1)
- MYO6 (myosin VI)
- CIAO2B (cytosolic iron-sulfur assembly component 2B)
- QSOX1 (quiescin sulfhydryl oxidase 1)
- PAM (peptidylglycine alpha-amidating monooxygenase)
- KAZN (kazrin, periplakin interacting protein)
- SOCS5 (suppressor of cytokine signaling 5)
- MAP4 (microtubule associated protein 4)
- MXRA5 (matrix remodeling associated 5)
- TPR (translocated promoter region, nuclear basket protein)
- DHCR7 (7-dehydrocholesterol reductase)
- MCM4 (minichromosome maintenance complex component 4)
- MSH6 (mutS homolog 6)
- PPP4R1 (protein phosphatase 4 regulatory subunit 1)
- LMNA (lamin A/C)
- TMEM87A (transmembrane protein 87A)
- MBNL1 (muscleblind like splicing regulator 1)
- PPL (periplakin)
- MLXIP (MLX interacting protein)
- NDUFV1 (NADH:ubiquinone oxidoreductase core subunit V1)
- TOR3A (torsin family 3 member A)
- MED13 (mediator complex subunit 13)
- RFC1 (replication factor C subunit 1)
- TNPO1 (transportin 1)
- USP25 (ubiquitin specific peptidase 25)
- KAT5 (lysine acetyltransferase 5)
- SF3A3 (splicing factor 3a subunit 3)
- AK2 (adenylate kinase 2)
- RAE1 (ribonucleic acid export 1)
- PSMD4 (proteasome 26S subunit ubiquitin receptor, non-ATPase 4)
